Mon1-Ccz1 complex
Schizosaccharomyces pombe, Gene Ontology annotations

A protein complex that functions as a guanine nucleotide exchange factor (GEF) and converts Rab-GDP to Rab-GTP. In S. cerevisiae, this complex consists of at least Mon1 and Ccz1, and serves as a GEF for the Rab Ypt7p.

Identifier: GO:0035658
Parent terms: is a guanyl-nucleotide exchange factor complex; part of late endosome
Aspect: cellular component
Evidence codes: ISO sequence orthology

Genes annotated directly (2):
- aut12 (autophagy associated protein Aut12): part of, ISO
- SPOM_SPAC1805.10 (uncharacterized protein): part of, ISO
